Organism: Homo sapiens
Source: ChEA3 tissue library, fibroblast
Content: genes co-expressed with the factor in samples of this tissue

Co-expressed genes (300):
GMEB1, RAB6C, RASSF9, TMEM168, PNLIPP1, PAICSP1, RP11-346C16.4, CEP76, PAXIP1, KCNN1, ACTG1P23, HCFC1R1, FAM197Y3, FAM197Y7, BEND2, FAM135A, AGO4, GRM1, CXXC5, ACTA1, SLC44A4, PCDHB9, RPL26P19, EID2B, AC079753.4,
CDH26, RP11-147I3.1, MIEF2, QTRT2, IQANK1, MAP2K7, SYNJ2BP, TFEB, PRR27, SEPTIN7P9, CNDP1, TLR10, PYHIN1, RPL30P15, NCR1, FAM78B, BDNF, IL2RG, LYZ, ACTR3C, FOXH1, ADAP2, DHRS7, SLC46A1, PUDP,
UBE2Q2P1, RP11-153I24.5, PCDHB13, SLC8B1, ST20, ZNF584, CCDC69, GRM6, RP11-365F18.3, GID4, ZNF215, SYDE2, NKX6-2, CXCR2, SNAPC4, RP11-12M9.4, HMGB1P39, TEPSIN, TOMM7, MAP4K5, PABPC1P11, RPL30P14, TADA2B, SLC25A33, LSM7,
ASB18, RNF214, C2orf92, RPS13P2, ATP5F1AP2, RPAP2, MTND2P12, RP11-331G2.6, HAUS3, DISP2, SNX20, MTND4P35, HRK, RPS16, CCNI2, PIDD1, AC105339.1, RAB14, KLC4, MALSU1, UVSSA, GPX1P1, ZRANB3, TREH, PRELID2,
SLC25A25, CTD-2179L22.1, EMILIN3, MILR1, KICS2, NUDT16L1, GATD1, NDRG3, THG1L, MEFV, LDB3, SNCG, ZNF567, CCDC144CP, RP11-346I3.2, SAG, CROCCP3, ARFGEF3, TNFSF14, RHOXF2B, VSIG1, FAM227B, SPATA21, CALN1, POLR2J3,
ZNF808, AGBL4, ANKRD40, IFITM2, AC008686.1, IAPP, SRP54-AS1, TMEM50B, TUBGCP6, SYT17, ATG9B, L3MBTL1, CTD-3088G3.8, DRC12, KIAA1671, ABHD18, CYP46A1, FRA10AC1, RP11-548H18.2, CSPP1, ACOXL, CYLD, GPT2, ZGRF1, SLC25A17,
CARM1LP, ZFAND3, CYP4F11, TSC22D2, CYCSP32, CCDC38, OSBPL9P1, EBPL, CSMD1, ELF2, AC092628.3, ZC3H10, QNG1, RP11-15B24.3, YWHAQP5, CEP41, RP11-95P9.1, ONECUT3, KAZN, ZNF114, HMGCL, PRAF2, ATP2C2, C1QTNF6, CLEC16A,
ZNF385A, KIAA1958, TMPRSS11B, RASGRP4, AP5B1, UBE2V2, RP11-157L3.9, ZNF430, POTEI, ARHGAP1, GAPDHP72, LRRC47, NME7, ZSCAN5A, C1GALT1P1, NF1P4, CCDC30, TSPAN5, CCDC27, APOBEC3C, ZNF347, RPL30, WNK2, AS3MT, ZNF275,
NSUN5P2, DOC2A, SH2D3A, PRR5, CEP295, TIMM44, RP11-457D20.2, HPSE, MYO18A, LRRD1, NACA4P, RP11-617J18.1, RNF39, PTCHD1, RP11-100G15.12, LMOD1, PRKRIP1, TMA16P2, ASTN2, RP11-124D9.1, ZBTB8A, NARF, QRSL1P2, RP11-461G12.2, NMNAT1,
ACVR1B, UPK3BL1, RPL7P9, NOL9, RIT1, AC073465.2, RP11-546M4.1, RHBDL2, P2RY11, SMARCC1, NEK6, LRRC28, FBXO44, MRPS17, ZNF716, AC063976.7, TINCR, TXNDC17, MT-CYB, RP11-15G8.1, AC019109.1, PDK2, CDH3, ZNF212, FN3KRP,
MCOLN3, FAM184B, PLA2G2C, EML3, SDHA, ABCC6, CRK, DNAI4, RNF181, CDKAL1, AZU1, ABHD1, OSBPL9, OGG1, RBM22P12, SLC25A51, LANCL3, NFS1, RP11-288H12.3, SFT2D3, TMEM41A, BNIPL, ZNHIT1, FAM180B, PDXDC2P,
SOWAHC, CWC25, AMD1P4, LSM2, MT-ND2, PTAFR, CTB-52I2.3, CUTA, CUX1, RP11-290O12.1, SLC5A5, NME4, GTF3C4, RPP30, SH3BGRL3, PRICKLE4, FAM216A, MTND4LP7, GPX7, PDHX, BCAS1, MTND3P23, SCAI, SPOUT1, OLA1

Transcription factor: ZNF177 (zinc finger protein 177)
